Organism: Homo sapiens
Source: LncTarD

Positively regulated targets (1):
- Hmrhl: Leukemia, transcriptional regulation, cell proliferation(+);cell migration(+);cell invasion(+); PMID 34734184

Regulator (lncRNA or gene): TAL1 (TAL bHLH transcription factor 1, erythroid differentiation factor)
